Disease: hereditary spastic paraplegia 31
Species: Mus musculus
Database: Rat Genome Database disease ontology annotations
Description: A hereditary spastic paraplegia that has material basis in mutation in the REEP1 gene on chromosome 2p11.
Identifier: DOID:0110782
Synonyms: autosomal dominant spastic paraplegia 31; autosomal dominant spastic paraplegia type 31; SPG31
Parent terms: is a autosomal dominant disease; is a hereditary spastic paraplegia
Evidence codes: IAGP association of genotype and phenotype; ISO sequence orthology

Genes annotated directly (1):
- Reep1 (receptor accessory protein 1): IAGP from MouseDO; ISO from CTD; ISO from OMIM; 1 more
